Curated Gene Ontology annotations of one organism
Evidence codes: EXP inferred from experiment; ISS sequence or structural similarity

6-methylsalicylate decarboxylase activity (molecular function, GO:0047596)
- AOL_s00215g281 (6-methylsalicylic acid decarboxylase): enables, EXP PMID:27723963

6-methylsalicylic acid synthase activity (molecular function, GO:0050641)
- AOL_s00215g283 (6-methylsalicylic acid synthase AOL_s00215g283): enables, EXP PMID:26422178

ATP hydrolysis activity (molecular function, GO:0016887)
- PEX1 (Peroxisomal ATPase PEX1): enables, ISS
- PEX6 (Peroxisomal ATPase PEX6): enables, ISS

protein serine kinase activity (molecular function, GO:0106310)
- HOG1 (Mitogen-activated protein kinase HOG1): enables, ISS
- TPK2 (cAMP-dependent protein kinase catalytic subunit): enables, ISS

cytoplasm (cellular component, GO:0005737)
- HOG1: located in, ISS
- SSK1 (Response regulator SSK1): located in, ISS

nucleus (cellular component, GO:0005634)
- HOG1: located in, ISS

peroxisomal membrane (cellular component, GO:0005778)
- PEX1: located in, ISS
- PEX6: located in, ISS

Organism: Orbilia oligospora ATCC 24927
